# protein targeting to lysosome involved in chaperone-mediated autophagy

Organism: Macaca mulatta
Source: Gene Ontology annotations
Aspect: biological process
Evidence codes: IBA biological aspect of ancestor; IEA electronic annotation

The targeting of a protein to the lysosome process in which an input protein binds to a chaperone and subsequently to a lysosomal receptor.

Genes annotated directly (3):
- LAMP2 (lysosomal associated membrane protein 2): involved in, IBA; IEA
- HSPA8 (heat shock protein family A (Hsp70) member 8): involved in, IEA
- CLU (clusterin): involved in, IEA

Identifier: GO:0061740
Parent terms: is a protein targeting to lysosome; is a protein targeting to vacuole involved in autophagy; part of chaperone-mediated autophagy
